# undecaprenyldiphospho-muramoylpentapeptide beta-N-acetylglucosaminyltransferase activity

Organism: Pseudomonas aeruginosa PAO1
Source: Gene Ontology annotations
Aspect: molecular function
Evidence codes: IBA biological aspect of ancestor; IEA electronic annotation

Catalysis of the reaction: Mur2Ac(oyl-L-Ala-gamma-D-Glu-L-Lys-D-Ala-D-Ala)-di-trans,octa-cis-undecaprenyl diphosphate + UDP-N-acetyl-alpha-D-glucosamine = beta-D-GlcNAc-(1->4)-Mur2Ac(oyl-L-Ala-gamm-D-Glu-L-Lys-D-Ala-D-Ala)-di-trans,octa-cis-undecaprenyl diphosphate + H+ + UDP.

Genes annotated directly (1):
- murG (undecaprenyldiphospho-muramoylpentapeptide beta-N- acetylglucosaminyltransferase): enables, IEA; IBA

Identifier: GO:0050511
Synonyms: undecaprenyldiphospho-muramoylpentapeptide b-N-acetylglucosaminyltransferase activity
Parent terms: is a acetylglucosaminyltransferase activity
